sperm-egg recognition
Rattus norvegicus, Gene Ontology annotations

The initial contact step made between the sperm plasma membrane and outer layer of the egg during fertilization.

Identifier: GO:0035036
Parent terms: is a cell-cell recognition; part of single fertilization
Child terms with annotated genes: binding of sperm to zona pellucida (51)
Aspect: biological process
Evidence codes: IBA biological aspect of ancestor; IEA electronic annotation; ISO sequence orthology; ISS sequence or structural similarity

Genes annotated directly (11):
- Cd9 (CD9 molecule): involved in, ISS; IEA; ISO
- Dcst1 (DC-STAMP domain containing 1): involved in, ISO
- Dcst2 (DC-STAMP domain containing 2): involved in, ISO
- Frey1 (Frey regulator of sperm-oocyte fusion 1): involved in, IBA; IEA; ISO
- Izumo1 (izumo sperm-oocyte fusion 1): involved in, IEA; ISS; ISO
- Izumo1r (IZUMO1 receptor, JUNO): involved in, IBA; IEA; ISO
- Spaca3 (sperm acrosome associated 3): acts upstream of or within, ISO
- Spaca4 (sperm acrosome associated 4): involved in, IBA
- Spaca6 (sperm acrosome associated 6): involved in, ISO
- Spesp1 (sperm equatorial segment protein 1): involved in, ISS; ISO
- Tmem81 (transmembrane protein 81): involved in, ISS; IBA; IEA; ISO

Further genes annotated to more specific terms (49):
Ly6k Cct7 Adam1a Zan Smcp B4galt1 Garin3 Adam2 Tex101 Zp3 Vdac2 Glipr1l1 Aldoa Pcsk4 Cct6a Fetub Hspa1b Cct8 Spa17 Zp4 Arsa Zp1 C4bpa Tmprss12 Cct3
Zp2 Tnp2 Cct5 Adam5 Hspa1a H1f6 Atp8b3 Adam1b Cct4 Hspa1l Adam3 Zpbp2 Cct2 Fer1l5 Lypd4 Prss37 Zpbp Clgn Zp3r Tcp1 Ubap2l Adam32 Prss55 Acr
